# Smad1 (SMAD family member 1)

Organism: Mus musculus
Source: DoRothEA
Confidence scale: A (highest, curated) to E (lowest, predicted from motifs or co-expression)

Confidence C, positive mode of regulation (17):
Arhgef3, Arid1a, Cdkn1a, Ctnnb1, Gdf15, Id2, Id3, Igf2r, Lyn, Mrps27, Spp1, Stk32b, Tanc1, Tnfrsf11b, Xpo7, Zeb2, Zfp521
